GO term: fluoride transmembrane transport
Species: Rattus norvegicus
Database: Gene Ontology annotations
Description: The process in which fluoride is transported across a membrane.
Identifier: GO:1903424
Synonyms: fluoride membrane transport; transmembrane fluoride transport
Parent terms: is a inorganic anion transport; is a monoatomic anion transmembrane transport
Aspect: biological process
Evidence codes: IEA electronic annotation

Genes annotated directly (1):
- Mfsd8 (major facilitator superfamily domain containing 8): involved in, IEA
